IRF3 (part 2 of 2)
Homo sapiens, Harmonizome dataset ENCODE Transcription Factor Targets

interferon regulatory factor 3. This gene encodes a member of the interferon regulatory transcription factor (IRF) family. The encoded protein is found in an inactive cytoplasmic form that upon serine/threonine phosphorylation forms a complex with CREBBP. This complex translocates to the nucleus and activates the transcription of interferons alpha and beta, as well as other interferon-induced genes. Alternatively spliced transcript variants encoding multiple isoforms have been observed for this gene. [provided by RefSeq, Nov 2011] (NCBI Entrez Gene Database, 3661)

Link: http://www.ncbi.nlm.nih.gov/gene/3661
Set type: transcription factor
Association: target gene-transcription factor associations by binding of transcription factor near transcription start site of gene
Measurement: transcription factor DNA-binding by ChIP-seq

Genes, continued:
LOC286059, RABL3, EHMT1, LMBR1L, ZKSCAN8, XPNPEP1, ACOX1, PIBF1, ZNF782, FECH, DNAJC18, RNF44, CYB561D1, CSTPP1, PEF1, FMNL3, MYH9, ZKSCAN5, GPBP1L1, CREB3L2, ZNF738, NDUFA6, PLAGL2, ZBTB26, RPL36AL,
GDF9, ATAD3B, FASTKD5, SRSF2, FBXL8, SCFD1, SRSF10, CALR3, MTOR, TREML2, TMEM207, DBF4, SHC1, ALG5, FAM135A, MIR1248, MIR490, KPNA4, DCBLD2, C1S, SSB, BRD8, SMIM26, SLFN5, RAB8B,
DDX54, STAT3, MRPL18, NT5C2, NUDT16L1, ZSCAN9, LPXN, MKI67, SREK1IP1, RACGAP1, SYNGAP1, USP32, SNORD56, DDX41, OR8D1, MIR3622A, GMNN, QARS, CCNF, FIRRM, BAK1, CRYZL1, LOC63930, PBX3, CBFA2T3,
RHPN1, ZNF556, TTBK2, KLHDC10, SUPT7L, NLN, DHX34, PIK3CA, CPTP, UFSP2, ATPSCKMT, GCSH, ARL2BP, PTPDC1, GRHPR, VCPIP1, OIP5, SUOX, PDE4A, RHOQ, TOM1, LOC100128164, HTT, SUN1, GLO1,
RAB2B, H2AC21, STXBP3, HOMEZ, CTTNBP2NL, LYAR, ZMYM2, FAHD1, ARHGAP33, NDUFA5, RPN2, RBM12B, PLA2G15, FAN1, LZTS2, RBCK1, PCF11, CFAP251, NAA38, HDAC4, ZNF680, LSM4, PRRC1, CDS2, TCEANC2,
INTS13, LAMTOR4, DRC3, VIRMA, MIR663A, ABCF2, SEMA6C, BORCS7, NR6A1, MTREX, LMAN2, RNF31, HMGB2, TARDBP, SERINC3, RERE, LCMT1, ITGB7, FZD1, ARF4, XIST, RPL13AP5, RRBP1, EEIG2, ECSIT,
NR1H2, SNUPN, DPF3, ZNF398, FERRY3, SLC4A1AP, PCYT1A, CCNB1IP1, CNPY4, P3H1, LINC00273, JTB, MTX3, FANCG, SF3B4, CSNK1G2, TFB2M, KMT5A, CD46, H2AC16, MPHOSPH10, LOC148709, ZZZ3, VAV3, CALD1,
PSENEN, XRCC1, ZNF737, PSMB1, SLC25A23, ADHFE1, RC3H2, TRAF2, SNRPE, GATM, GH1, WDR74, LRTOMT, KDM4D, HNRNPU, STX16-NPEPL1, SNHG10, SAP30L, RPL17, MSH2, HABP4, CD101, NCAPD3, EIF2B5, TRAIP,
BZW2, B9D1, MAPRE1, YIF1A, SPATA17, UHRF1, TIMM9, KAT6B, KIAA0513, SHC3, C1QB, STRN3, AASS, FHIP1B, RWDD4, NSMCE1, MEAK7, BTBD7, MROH8, PMS2P3, STX4, FEM1B, GLS2, FAM53C, FRMD5,
LAS1L, SMAD4, SFXN3, VPS4B, H4C8, MSTO2P, MIR184, CLP1, IRS2, ZNF473, ABCA7, PRPF8, ACTR3, PLEKHA8P1, LOC285626, ERH, FLJ30679, CNBP, CRYBB2P1, METTL27, BACC1, MTRES1, LOC100630918, NONO, MID1IP1,
DNAI3, HSPA5, MYL5, MIIP, CAMK4, PEAK1, GGCT, RAB33A, CENPL, S100A4, PHKG2, ATP5PD, MAT2A, BCO2, CD58, ALDH4A1, ACAP2, DHDDS, RBBP9, SLC22A11, POLG, KDM4B, FAM32A, MKKS, MTMR9,
SNX2, UBA52, ZNF584, SYNGR4, CUL2, IDH3G, ENPP2, NSDHL, WDR20, MAD2L1BP, DMAC2, LOC100129518, PPP2R5B, NCK1, LZTFL1, PBX4, MRPL30, LRP10, KIF14, UBE2F, GUSBP5, VAMP1, FAM174C, RFX1, CHLSN,
LMAN2L, KGD4, OSTF1, UCHL3, ANP32E, TSPAN3, MNS1, ARHGEF17, KHDC4, STARD5, GDPD1, ZNF367, KIAA0232, RTEL1, CELSR3, TMEM205, MIR3913-1, TPD52L2, JMJD8, THAP9, RPS6KA5, NOC3L, HIVEP3, BAX, TPST1,
OAZ1, RSPH4A, OSCAR, TIMM17A, MFSD2A, STK11, WNT5A, GALT, RWDD1, EBF1, SCAI, NXT1, CCDC59, FOXRED1, OAT, DGKH, NSMCE2, STT3A, OTUD5, SARS2, ARAF, CCDC12, CFAP298, PROSER1, NFE2L1,
C1orf74, TMEM106A, RPLP0, CHCHD6, LOC100129917, ZNF790, PCCB, PMPCB, OGFOD1, KANK3, GFM2, MARK3, MAN2A2, SPPL3, NAGA, TMEM222, ZNF653, ARMC8, PDCD10, GBP3, ALDH6A1, TMTC3, HADHB, PXMP4, FUT8,
ACLY, SH3BGRL3, COTL1, IL6ST, LOC554206, RUMY1, MYBPC2, USE1, CCNL2, ZNF85, HSPA14, ERBB2, SCAND2P, NCOA2, MTIF2, ZBTB10, TLE6, SP4, ATP2A1, COA4, TPRA1, BCL2L11, PCBP2, PBLD, WASHC5,
DCUN1D5, ACBD7, ACO2, PITRM1, MPND, TROAP, HMGN3, ARHGAP21, RNF13, PDIA6, PIK3IP1, TAF6, ZC3H4, HADHA, YME1L1, KCNJ18, RBM23, GLRX2, SLC25A6, MS4A14, PPP2R5A, SLIRP-OT1, INTS4, NFKBIB, NICN1,
STOML1, SIDT1, KCNA6, MIR4461, CCDC134, MIR658, SF3A3, IDE, MUTYH, PRKACA, UBN1, MAP3K13, LOC100506804, KLF10, MIR4449, CWF19L2, PEX3, RNF5P1, H3-3B, HIRA, RPUSD3, SPRING1, PFN4, RANBP10, EIF2S1,
FGFR1OP2, MPRIP, STOML3, FXR2, CEP41, SNORD104, CRY2, TOB2, MIR4679-1, MIR942, ELAVL3, LINC03040, MRPL36, HNRNPUL1, C16orf95, NEK2, ENTPD3-AS1, UQCC6, ZNF436-AS1, ZNF763, MFSD11, TBC1D19, GLS, PRIMPOL, ASL,
TIPE1, PIGA, GLCCI1, MNDA, LRRC20, CCDC148, SUPT3H, PSME3, TMX2, ANXA6, MIR210, ZNF274, CIAO2A, ZNF530, PPP4R3B, EMC3, MYOM1, STX18, OR4D5, ZNF718, CFDP1, TACC3, CACNA1G, CEBPG, CEP290,
ARPC4-TTLL3, DUSP10, PIN4, MBTD1, TSLIG1, LOC100506474, SLF2, ZNF136, CTH, MSRB1, ABL1, SON, TTC19, CBX5, RHOF, HTRA2, CTDSP1, RIC8A, ZNHIT2, APLP2, URB2, TMED10, AKTIP, NOCT, ZNF263,
CHMP1A, MTNAP1, ZNF628, IRGM, H1-3, TUBB4B, H1-4, ZNF805, GTPBP2, ERG28, UBE2Q1, BNIP3L, SYCP2, NDUFS8, MRPS12, TMED7, USP24, JMJD4, LOC100507564, NOL11, POLR3A, PABPC1, TICRR, MBD4, MAP3K14,
AJUBA, MRPS17, BZW1, PSMD13, PCNX3, ZNF709, SMC3, NUDT2, KLHDC9, CKS2, MIR4471, NRIP3, TNPO2, PER2, NAA35, UVRAG, PAXIP1, MRPS14, ESR2, CDC23, CLEC16A, ENO1, LIX1L, GLIPR1, POP5,
PDCD11, SHARPIN, COG5, AFMID, CATSPERG, COQ6, CDC20, ZNF570, SF3B5, ZCCHC14, METAP2, TSACC, ACTL6A, SELENOI, AURKB, HAS2, CCNQ, STARD3NL, ACTR1B, TBC1D2, RSPRY1, NPAS4, DENND4B, ITFG2, C20orf96,
DCP2, ADAT2, MCM7, KMT2C, ZNF101, TANGO2, DHX58, PRMT1, KPNA3, FOXO3, SF3B2, HIBADH, PRR13, TXNL4B, TCAIM, TBCB, WWP2, CENPP, ACAT1, SLC10A7, TEP1, DNAAF8, POLR1E, DBT, LIN7C,
SLC10A2, PRORP, ATP5F1E, SNORA4, PRPS1, H2AX, RBM39, HAVCR2, NEURL3, ATAD3A, PMF1-BGLAP, STAMBPL1, RPLP2, MAF1, SMG7-AS1, H2AC17, NTNG1, CDCA7L, PTMS, ALPK2, AGPS, TRPC4AP, NR3C1, DOCK4, CEP85L,
BPNT1, CAPRIN1, USP9X, TOGARAM1, ELP4, PTDSS1, OSBPL9, EEA1, MRPL40, SLC39A1, PPM1D, DCAF13, SLC41A1, TMEM67, POR, ANAPC5, CAPSL, ZNF564, NDST4, ARAP2, TLE3, CDK16, MIR4320, GOLGB1, ZMYND8,
CHD2, CBFB, DDX49, PGD, SUGCT, MIR320C1, PTGR2, H2BC9, PTCD2, ANKRD46, RUNX1, CFAP68, MRPL50, MIR345, PSPH, CENPU, UQCC3, CEP63, NPAT, LAMTOR1, ZNF354C, PEX26, ZNF12, PPIL4, TTLL5,
ZBED5, ZDHHC16, ARRB2, TRAF7, RBM4, TASP1, DPM1, ZFYVE1, TMEM126A, KCTD10, H2BC20P, U2AF1L4, NF2, TTC29, TNNI1, ZNF438, CCNG2, MIR4300, APBB3, UBQLN4, ISOC2, DDIT3, SNORA26, CUTA, REEP3,
SCLT1, TMEM256-PLSCR3, DTWD1, ZNF132, MIR1282, IL11RA, GIT2, NFE2L2, PPIH, POLR1G, CETN4P, UBE2C, APBA3, ETF1, CDCA7, ACTB, FLJ21408, SLBP, SCARNA13, EXOG, ZNF490, SNORD99, TSPYL1, MRPL41, RHBDD3,
CENPH, RIF1, KNTC1, INTS8, BAHD1, ZNF440, TSPYL2, CAND1, AAR2, KDM3A, KLHL13, GPR65, SMIM15, SKP2, CUTC, SPATA24, MIR3655, TOM1L2, GPAT4, RPS11, ANKRD30BL, POLD4, LOC100505658, ATG9A, ZNF791,
COX16, HLA-DPB2, ZNF506, CYBRD1, OR1L1, CENPM, OSCP1, MYO1E, ZNF624, HS2ST1, ZNF146, FH, MIER1, HMG20B, MIR3142, SF1, ONECUT2, PMS2P4, SPAG5-AS1, SDHB, ZNF394, AIM2, AEN, TMEM161A, TTC4,
OGDHL, IVNS1ABP, ANKS3, TAF8, SP2, MED19, LOC100506844, SLC2A6, CMTR1, UQCRQ, DRC10, SC5D, DYNLRB1, STAM2, NAA60, SRSF5, PILRB, EID1, SLC25A29, ENDOG, ARVCF, EGOT, ALG10B, NAP1L4, MFN1,
ST3GAL5, SLC10A6, CCT6A, UQCC1, SETD3, ZNF587, TESPA1, GABPB2, GBA1LP, LIMK2, GPR19, GM2A, OSBP, NIPAL3, PGAP2, HSPA8, FUCA1, SPATC1L, MAGT1, ZWINT, SPCS3, ATP5PB, PDP2, MIR1236, NDOR1,
BICD2, TMEM245, ZFP36L1, CD48, TARS1, GAD1, MIR4526, BBX, MIR3660, GDAP2, CCNJ, MIR4698, IP6K2, RAB6A, GIMAP6, DDX60, TCF3, ERMARD, CHRNB3, CCT5, MNX1, ACTN1, RNFT2, ZNF519, CDC14B,
STARD7, PAF1, TRIM11, NKAPP1, ARL14EP, VAPA, SUFU, PDCL, SPRYD3, SNRPA1, BTN2A2, PASK, NDUFS7, ZBTB11, ZMYND19, DHRS7B, IGSF22, IFI27L1, TBK1, ARL5B, TPCN1, NSMCE3, RAB27A, STAT6, CBLB,
EDN1, MIEF2, ABHD8, RAD9A, LRP8, WDR45, ILF2, PHC3, ZPBP, FCSK, SEC61G, CNDP2, RNF103-CHMP3, FNBP4, SUCO, E2F1, MIR650, ORMDL1, ZNF689, MIR623, MFSD8, SLC27A1, SFT2D1, NUDT15, ZNF552,
LOC344967, HYCC2, SNHG29, IPO4, ZSCAN30, AGAP7P, PYM1, TSPAN31, JMJD6, H3C11, INTS3, IFRD2, DDX39B, NIBAN1, NUTF2, MIR4519, MTMR12, TMEM60, ABHD18, LIN52, PCNP, NES, BAG4, SNORD60, XPO1,
CEP164, ZNF710, FSBP, MIR663B, H2AZ2, TBC1D23, ARID3B, PPP1R13L, ASF1B, RITA1, LINC00242, COXFA4, TMEM69, PDZD7, PQBP1, EDEM1, TXLNG, EXOSC6, UBE2S, ANKRD54, CETN3, WDR62, NFATC2IP, EDF1, IMPA2,
LNP1, VRK1, MTRNR2L4, TMTC4, H3C8, PEX7, SUN2, NPHP3-AS1, ARMC9, RUVBL2, SLC12A6, USP35, KIAA1549, STAG3L4, LCLAT1, SPRED1, UVSSA, GRPEL1, SPC24, RSPH14, SNRNP70, SLC25A38, LETM2, FAM156A, PTPN1,
DPP3, TMEM268, EIF4E, TPX2, FAM78A, ERCC6L2-AS1, FBXO16, GUCD1, SBDSP1, ZNF77, HMGB3, MAP3K4, DYNLT2, SSBP3, MIER3, ATP6V1A, WDR59, FEM1C, EEF2K, PPP2R1A, HINFP, CIDECP1, ZFYVE21, KLF9, BMAL2,
C1QTNF6, CCDC127, ISX, MANBAL, SRSF8, KMT2E, GART, TMEM143, ARMC6, HNRNPK, MEF2D, ERCC2, SSH2, PPFIBP1, ZNF626, COPB1, SOX9, MYO1D, RAB5B, DPP9, H2AC4, COL19A1, SPC25, TTC41P, JUP,
ANKHD1, HRAS, IRAK1BP1, PABPN1, FBXO24, COQ3, MZT1, ARMC2, NDUFB11, PSIP1, PAK4, ZNF714, NPHP3-ACAD11, ARRDC3, SS18, TCP1, MPC1, WBP1, BTBD19, POLA1, NDUFAF4, MIR3665, MIR2110, VMA22, PSAT1,
PURG, WDR86, WHAMM, WDR6, BAZ2A, MIR4781, LINC00467, FASTKD3, BCAS3, CH25H, TAGLN2, AGPAT5, LOC374443, TFAM, TK1, ABTB2, CHMP3, RBMXL1, PNPLA7, LOC284632, RNF20, ST8SIA4, PPP2R5D, MRPS11, COPZ1,
PHAX, ZNF107, MST1P2, DDX42, DELE1, CDC6, INCENP, RMND5B, IDO1, IFFO1, TLN1, ANKRD13C-DT, TP53TG1, SNRNP48, ZNF880, GINS2, CHD4, PHPT1, PARPBP, TMEM256, LOC286367, APOBEC3H, NOD2, LCP2, BRWD3,
GTF2IRD2B, SCD, NDUFA2, POLR2I, ZNF17, LIN37, EIF2B3, UGP2, CSTF2T, UTP6, PCSK4, IFT46, SPCS2, MMD, HIPK1, SLC38A10, MECP2, CORO7, MOB3A, SLC46A3, LOC100289230, ACAA1, LINC00240, LOC440600, SLC25A13,
NAPG, DCTN6, COQ7, ISL2, GPATCH2, AMN1, DOLPP1, APC, GLCE, ABHD17B, INHBE, UFC1, CSTF2, ANLN, RPUSD2, RGMB, EEF1E1-BLOC1S5, MED23, EEF1E1, ZNF786, CDK2AP2, ANKRD39, SNORD35B, HIP1, TNFAIP8,
PCNT, PDE6D, AP2A1, BET1L, GTF2IRD1, DUS4L, PSME2, INTS14, DAD1, LINC00472, YWHAB, CYP2R1, DICER1, ID1, MTMR4, PAFAH1B3, RARS2, ETS2, MIR4521, S100A13, YIPF4, COX8A, NR4A2, LTV1, UPRT,
GGPS1, HYI, SLC26A2, NCKAP1L, ELOVL6, MAS1, PC, LINC00301, UTP11, ATP5MK, GPR15, PHF1, ITCH, EFNB2, KLRC4-KLRK1, H4C13, NEMP1, ZNF527, TET2, TRMT10C, ZNF143, KIFBP, CAGE1, ZNF195, CBLL1,
MIR3687-1, SEMA4F, LOC143666, ELAC2, CCDC32, UBE2B, HES1, CALR, H4C2, UQCRC2, IZUMO4, IL1R2, POC5, ZRANB3, FDXACB1, ARMH1, CDPF1, CHMP4B, TMEM131L, SAMTOR, RUMY2, RIOK3, PGK1, ZNF18, AP3S2,
IKBKE, TATDN3, UBE2D1, H2BC3, C6orf89, PRDX6, ARL4A, SNRNP27, COQ8B, LNX2, ETFB, MAGOH, MYD88, ELMOD2, C4orf33, LOC100131347, APOC1P1, ZNF425, AKAP11, JPT2, METTL18, TMEM123, H2BC13, FLJ36000, FBH1,
ITPRIPL1, TOPBP1, CYP51A1, IFNAR1, MRPL35, TSSC4, MYH10, DGKA, EPRS1, CAPN10, RPS16, DCAF15, GNB2, IMP3, ZNF706, PRDM4, TFCP2, PCYOX1L, SRPRA, YPEL2, OTULIN, LMNTD2, WDR89, EDEM3, ITSN1,
HSD17B12, ASAH1, GOT1, CTNNBIP1, EPB41, PSME3IP1, SIRT3, MIR4258, ZFAND4, RPAP3, ESCO2, SMC4, ECH1, SNORD49A, ICAM4, CEP152, ACOT9, LOC100130691, SP3, TAF5L, EEIG1, PRKAR1A, CMTM7, PTK2B, PLK1,
CYBB, NLK, RPS23, NOP14-AS1, UBOX5, GIPC1, ZNRF2, DLGAP5, PTRH2, MIF, ALDH3A2, HDLBP, DCK, IFT80, H2AC6, ACTN3, SYF2, SLC16A13, RECQL4, HMBOX1, ZSWIM1, PSMA6, SDF4, ZNF443, LRIG2,
AFG2B, ZSWIM3, LOC100506023, GAPDH, KIF23, APOC1, RPS27L, H2BC21, HMSD, UBALD2, LOC100288842, DHX15, STX16, LATS1, MIR636, ACCS, HYKK, GPR180, GRK6, LEMD2, DLG2, AMD1, GPR137C, FRMD6-AS1, PRADC1,
TMEM94, H3C10, YWHAG, MDC1, KLHL25, DDX24, NKIRAS1, DNAJB9, RPN1, CYTH2, FARSA, THAP1, FDFT1, TTC23, RPSA, PCNA-AS1, ALG14, PYCR2, PJA2, EZH2, FOSB, METTL13, NEK10, CDKL5, AMPD2,
KNCN, COQ8A, ZNF768, TIGD3, SNRPA, YBEY, MLEC, POFUT1, MLF2, AKT2, ZNF862, SIN3A, CCDC186, NUCLEOLIN, DEPDC1, LRRC45, SYMPK, EPS15, NCAPD2, ERICH1, AIMP1, BBIP1, CCDC90B, KCND2, TRIM35,
ELOVL5, KMT5C, QRSL1, ODF2, COPS4, TOP1, SRP14, TIMMDC1, ZNF57, KLF5, MAP3K11, PRCC, MTHFD2L, IRF9, AKR1A1, ERCC6L2, TXNDC16, FAM76B, ODF2L, NPC2, H2BC8, FUCA2, VBP1, GTPBP10, POLR3K,
SNORA71D, SLC75A1, PEX19, SIX5, PIM3, DUSP19, TCTN1, CDKN3, BTF3L4, MAPKBP1, TAF4B, PANK1, ZNF774, TEFM, TSPAN15, LOC256880, PHF5A, TFE3, RCBTB2, ZNF44, DYRK1B, RSBN1, UACA, RNF7, STK17A,
H4C12, DSTYK, BORCS6, CYLD, PTP4A1, RPA2, MIR641, RBM14, BTN2A3P, PPP1R16B, SDF2L1, SAT2, AGBL5, WFS1, HNRNPH3, ABHD2, DNAJC3, FAM204A, RNF169, BUB3, SIX2, BBS12, RTRAF, TTC16, TUBGCP3,
MIB1, CREG1, KPNA2, PRR14, VCF2, HSCB, DANCR, FTL, ISY1-RAB43, CKAP2, GHDC, GALC, TTK, TRIM5, HMGN5, LOH12CR2, MORC2, MEX3C, PPIL1, CENPQ, HSD17B14, LOC100507250, PAIP2B, CALCOCO1, TULP3,
LYRM7, TOB1, CLNK, CCDC163, SEC23A, ISY1, DDX50, ANKRD49, ATP6V1D, DDOST, MRPL28, REC8, LRRC43, TBC1D22B, HJURP, PRCP, CCT7, ODAD3, PIP4P1, ORC2, H1-2, EFNA5, ACOT8, CEP131, MATCAP2,
INTS9, SRRM1, RNASEL, MRE11, AP4M1, MIR4679-2, R3HDM1, HDGFL3, TTC17, ARHGAP4, ELAVL1, PRKCSH, VAV1, RNF214, RBM27, TRRAP, LOC100288069, DAPK3, SDCBP2, MIR3622B, MED7, LRRC57, C21orf58, FBXO5, PRPF4,
ICAM5, KLRC2, ESYT1, ZNF668, PIGT, GUCY2EP, IBTK, RFX2, ATP6V1E1, ZNF627, CXCR4, PARD6B, MIR3175, PRDX5, UBB, TERF1, WASF2, IFIH1, NUP107, TMCO1, DNASE1L3, CDNF, DUSP18, PUSL1, RHEB,
UNC5C, ANAPC15, NBR2, ZNF669, LETMD1, UBAP2, SLC25A19, SLC25A28, C5orf34, TARS2, DICER1-AS1, LSG1, EZR, SMOC1, PRDM5, LINGO1, RBM12B-AS1, MYO9B, UMPS, SLC19A2, RPS10, PHLPP1, FLCN, TXNDC9, ZNF695,
TMEM59, IRF7, RUNX3, MAST2, OTUD7B, TTC9C, C3orf18, TIPARP-AS1, MSMO1, PARP10, TRIP4, ANKRD16, USP37, GCDH, TOMM40L, USP1, CWF19L1, SDCCAG8, NUCB2, ATF4, ARL6IP6, SSX2IP, AIP, BLK, SLC25A44,
BST2, BASP1, PPM1K, ARL16, DSE, TADA2B, ZNF416, BMF, CDK5RAP3, ZNF789, FAM3C, CTNNBL1, SNORD61, DBNL, RAB40B, SESN2, SERP1, ZBED8L, PDE4DIP, SETBP1, KIF1C, SMG1, SMU1, MXD3, QPCTL,
POLR3GL, ARHGAP12, WARS1, PSMA5, ANGPT1, LIPT2, RFX5, ARID3A, THADA, H3C12, ZNF410, LRP2BP, SLC25A42, C1RL-AS1, ZNF775, RGS9BP, GMPPB, DDX39A, CFLAR-AS1, TMEM120A, MSL3, MED30, LUZP6, C5orf22, SAP30,
AFG2A, LOC100270746, LOC100131289, TXNIP, POLRMT, GLIPR1L2, BRD3OS, PLAG1, SNRPF, MPC2, ZNF273, MDH1, EIF3E, PTCD3, TNPO1, TRPV3, ZNF700, TRIM45, APTX, MTHFSD, EIF2AK3, SLC35A4, YJU2, PIN1, RAB18,
ZNF141, NUDCD2, EAF2, DNAJC24, TADA1, PPAN-P2RY11, EED, C2orf42, ZNF581, SRCAP, PWWP2A, CCNT2, ZNF573, EZH1, GBE1, MMAB, ZNF625, KDM3B, SEC23IP, FAM161A, MED13, NPHP3, AASDHPPT, IRF2, L3MBTL2,
H2AZ1, ZNF226, BAD, SLC26A6, DCAF11, RPL39L, RPL22L1, CCNYL1, CDC26, HSPA1L, NSA2, SNX1, COA6, CDCA8, NET1, TMEM38A, ZNF442, NIT2, MIR22HG, PEDS1-UBE2V1, APEH, POLR2H, RALB, SRP19, HMGB1,
RBMX, NRXN2, SLC1A5, NMNAT1, DCUN1D4, YTHDC2, FEM1A, PPP2R5E, ATP6AP1, ERI3, TCERG1, SDR39U1, IMMT, GABARAP, GRPR, GINS4, MAEA, SLC39A9, MVK, WDCP, B2M, SEPTIN2, BCKDHB, ZNF844, MAP4,
TMEM203, GRIPAP1, AP4B1, PEDS1, CD55, OSTC, RASL11A, ATF7, DARS2, PSMA3-AS1, OLMALINC, MDP1, INTS11, CEP89, NAA50, UBE2F-SCLY, PCSK7, SAMM50, MED29, IKBKB, TNKS, SKAP1, ACAP3, BLVRB, POLD2,
PPOX, SWI5, HDGF, CCDC25, YTHDC1, TRIM8, STPG1, NEK5, RIPK2, H2AC25, SLC43A2, EMSY, HSPBAP1, CCNB2, MIR933, ANGPT2, SRF, TAF11, MIR638, ZNF345, UBR5, HERPUD1, MRPL4, MAN1B1, SNORA52,
BCL2L1, SNAP23, MIR4482, SHOC2, TMEM230, PROSER3, GOLIM4, RBX1, PANK2, DMTF1, SNORD58B, MIR4767, TUSC2, DCXR, PAAF1, LOC100506801, TTC14, DOCK9, PMS2P1, FAF1, EXPH5, XRCC4, FICD, PRXL2B, DCAF4,
NAPB, CIMAP1B, LMCD1, DUSP2, ZNF563, BSDC1, ARPC4, ZNF230, CDC25C, PCCA, CDC42, TPI1P2, LOC100507053, HNRNPC, AP4S1, PPP1R3B, HNRNPR, NXT2, RMP64, MTPAP, LRRC56, RAB28, SLC36A3, ZNF827, MIR3191,
FAR1, NDUFC1, MORF4L2, PANK3, ETFDH, INTS12, COQ10B, RBL2, ANKRD13C, DUSP7, SETX, CAPZA1, DCAF8, PDE5A, BUD23, CCT8, CFAP20, DNAJC30, RAB11B, VRK3, PPME1, HIPK3, RPS26P11, ALDH1B1, RRAGC,
LINC01465, TMBIM6, MIR3153, CCDC158, PEX2, ARRDC4, TRAFD1, MFNG, LIAS, TMEM97, BOD1, FOXRED2, ZGRF1, ATR, SPAG8, RPS29, LRPPRC, H2AC14, ZSCAN31, RIMOC1, CFL1, CCDC97, LINC03033, PHF14, AP3B1,
RTCB, RPL23A, MTHFD1, STAT5B, EXOSC8, IRF2BP2, PHB1, AP4E1, ZFP91-CNTF, TRMT112, THBS3, FAM117A, HNF4G, RDH11, POLA2, MAP4K2, FLII, CENPB, RSRC2, ARHGAP15, PARP3, LOC93622, PRR19, DHRS12, CDK5R2,
ZNF417, ZNF547, DNAJC27-AS1, C4orf46, CASP2, P2RY10, IMPDH1, ADNP2, MAPKAPK3, BAZ1B, PLEK, NASP, CAT, ERICH6, FKBP14, SH3BGRL, OCIAD1, TEN1, GNA12, LGR4, PEX5, CGRRF1, TDRKH, TDH, RPS24,
HLTF, ARL2, TMEM129, LBR, TMEM237, MTAP, RBAK, SLC2A8, IP6K1, RNF34, NUAK2, MIR567, SRGAP1, SPAG5, LIMA1, GLRX, PCIF1, SUV39H1, NCF4, NR2C2, CEP57, CCNT1, NEU1, CDON, H2BC10,
SNN, ZNF430, IMP4, ID2, CDR2, PKP4, RBM43, TSR3, SEC61B, MTRFR, PIK3R3, LOC100507634, KIAA0586, RMI1, LOC728743, CCDC85C, C2CD3, LSM14A, ESPL1, ZNF526, PRKAB2, DDX20, CCNK, ARFGAP2, UNC79,
H2AC7, UMODL1, ZNF837, GPS2, SLF1, ZNF446, OIP5-AS1, CENPK, CDK5RAP1
